Disease: mitochondrial DNA depletion syndrome 20
Species: Mus musculus
Database: Alliance of Genome Resources disease annotations
Description: A mitochondrial DNA depletion syndrome characterized by variable neurogastrointestinal encephalopathy including severe gastrointestinal dysmotility, neurogenic bladder, muscle weakness and atrophy, headaches, stroke-like episodes, seizures, pyramidal signs, and learning difficulties or cognitive decline that has material basis in compound heterozygous mutation in the LIG3 gene on chromosome 17q12.
Identifier: DOID:0070451
Synonyms: LIG3-RELATED CONDITION; mitochondrial DNA depletion syndrome 20 (MNGIE type); mitochondrial neurogastrointestinal encephalomyopathy syndrome, LIG3-related; MTDPS20
Parent terms: is a autosomal recessive disease; is a mitochondrial DNA depletion syndrome; is a Mitochondrial DNA Depletion Syndrome, MNGIE Type
Evidence codes: IEA electronic annotation

Associated genes (1):
- Lig3 (ligase III, DNA, ATP-dependent): implicated via orthology, IEA based on LIG3 (Hsa)
